# regulation of long-term synaptic potentiation (GO:1900271)

Organism: Homo sapiens
Source: miEAA, GO Annotations indirect mature

microRNAs (240):
hsa-miR-362-3p, hsa-miR-340-3p, hsa-miR-155-5p, hsa-miR-655-3p, hsa-miR-208a-3p, hsa-miR-34c-5p, hsa-miR-1246, hsa-miR-1251-5p, hsa-miR-6787-3p, hsa-miR-33a-3p, hsa-miR-937-5p, hsa-miR-4465, hsa-miR-6079, hsa-miR-27a-3p, hsa-miR-769-5p, hsa-miR-548f-5p, hsa-miR-5591-3p, hsa-miR-1236-3p, hsa-miR-612, hsa-miR-548k, hsa-miR-3921, hsa-miR-6083, hsa-miR-377-3p, hsa-miR-3685, hsa-let-7a-3p,
hsa-miR-6827-3p, hsa-miR-6734-5p, hsa-miR-5683, hsa-miR-7159-5p, hsa-miR-889-5p, hsa-miR-299-3p, hsa-miR-128-2-5p, hsa-miR-190a-3p, hsa-miR-4643, hsa-miR-329-3p, hsa-miR-409-5p, hsa-miR-6837-5p, hsa-miR-6790-5p, hsa-miR-92a-3p, hsa-miR-193b-3p, hsa-miR-548au-3p, hsa-miR-1277-5p, hsa-miR-29b-3p, hsa-miR-335-3p, hsa-miR-6764-5p, hsa-miR-140-3p, hsa-miR-1914-3p, hsa-miR-335-5p, hsa-miR-3918, hsa-miR-3606-5p,
hsa-miR-374b-5p, hsa-miR-1252-3p, hsa-miR-7114-5p, hsa-miR-134-3p, hsa-miR-410-3p, hsa-miR-3164, hsa-miR-4469, hsa-miR-383-3p, hsa-miR-182-5p, hsa-miR-185-5p, hsa-miR-374c-5p, hsa-miR-3659, hsa-miR-7977, hsa-let-7f-1-3p, hsa-let-7b-3p, hsa-miR-5194, hsa-miR-378a-5p, hsa-miR-129-1-3p, hsa-miR-15a-5p, hsa-miR-19b-3p, hsa-miR-2467-5p, hsa-miR-26a-1-3p, hsa-miR-10a-5p, hsa-miR-4653-5p, hsa-miR-8085,
hsa-miR-505-3p, hsa-miR-374a-5p, hsa-miR-449b-5p, hsa-miR-4282, hsa-miR-218-5p, hsa-miR-3529-3p, hsa-miR-3184-5p, hsa-miR-4700-3p, hsa-miR-4467, hsa-miR-4673, hsa-miR-501-5p, hsa-miR-1297, hsa-miR-6860, hsa-miR-8074, hsa-miR-4725-5p, hsa-miR-224-5p, hsa-miR-574-5p, hsa-miR-6828-3p, hsa-miR-3941, hsa-miR-3606-3p, hsa-miR-5697, hsa-miR-425-5p, hsa-miR-8485, hsa-miR-3065-3p, hsa-miR-4668-3p,
hsa-miR-26b-5p, hsa-miR-29a-5p, hsa-miR-5189-5p, hsa-miR-4709-5p, hsa-miR-548av-5p, hsa-miR-1910-5p, hsa-miR-4486, hsa-miR-767-3p, hsa-miR-4658, hsa-miR-421, hsa-miR-548g-5p, hsa-miR-7151-5p, hsa-miR-6820-3p, hsa-miR-3942-3p, hsa-miR-92a-2-5p, hsa-miR-376c-3p, hsa-miR-135b-5p, hsa-miR-5571-3p, hsa-miR-3163, hsa-miR-8064, hsa-miR-409-3p, hsa-miR-3191-5p, hsa-miR-6505-3p, hsa-miR-15b-5p, hsa-miR-4685-5p,
hsa-miR-6835-3p, hsa-miR-513c-3p, hsa-miR-378g, hsa-miR-551b-5p, hsa-miR-7704, hsa-miR-499a-5p, hsa-miR-423-5p, hsa-miR-548x-5p, hsa-miR-26a-5p, hsa-miR-3195, hsa-miR-5702, hsa-miR-4272, hsa-miR-365a-3p, hsa-miR-3658, hsa-miR-301a-3p, hsa-miR-1244, hsa-miR-3688-5p, hsa-miR-365b-3p, hsa-miR-921, hsa-miR-671-5p, hsa-miR-3187-5p, hsa-miR-744-5p, hsa-miR-891a-3p, hsa-miR-5692b, hsa-miR-8072,
hsa-miR-942-5p, hsa-miR-517-5p, hsa-miR-5582-3p, hsa-miR-6858-3p, hsa-miR-6738-5p, hsa-miR-4422, hsa-miR-6742-5p, hsa-miR-331-3p, hsa-miR-19a-3p, hsa-miR-5693, hsa-miR-138-1-3p, hsa-miR-135a-5p, hsa-miR-301b-5p, hsa-miR-297, hsa-miR-6515-3p, hsa-miR-3920, hsa-miR-548c-3p, hsa-miR-1185-1-3p, hsa-miR-617, hsa-miR-548aw, hsa-miR-199a-5p, hsa-miR-616-5p, hsa-miR-139-5p, hsa-miR-552-3p, hsa-miR-1298-3p,
hsa-miR-128-1-5p, hsa-miR-603, hsa-miR-345-3p, hsa-miR-186-5p, hsa-miR-29a-3p, hsa-miR-98-3p, hsa-miR-3141, hsa-miR-96-5p, hsa-miR-4743-5p, hsa-miR-1468-3p, hsa-miR-5011-5p, hsa-miR-877-3p, hsa-miR-615-5p, hsa-miR-6731-5p, hsa-miR-4789-5p, hsa-miR-6828-5p, hsa-miR-548aj-5p, hsa-miR-4786-5p, hsa-miR-1915-3p, hsa-miR-513a-3p, hsa-miR-4491, hsa-miR-99b-3p, hsa-miR-203a-3p, hsa-miR-6081, hsa-miR-195-5p,
hsa-miR-3148, hsa-miR-4645-5p, hsa-miR-7853-5p, hsa-miR-3960, hsa-miR-10b-3p, hsa-miR-660-5p, hsa-miR-7160-3p, hsa-miR-3065-5p, hsa-miR-125a-3p, hsa-miR-3159, hsa-miR-384, hsa-miR-4789-3p, hsa-miR-301a-5p, hsa-miR-346, hsa-miR-5692c, hsa-miR-7975, hsa-miR-34a-5p, hsa-miR-146a-3p, hsa-miR-4657, hsa-miR-149-5p, hsa-miR-8054, hsa-miR-3662, hsa-miR-223-5p, hsa-miR-1185-2-3p, hsa-miR-548n,
hsa-miR-4786-3p, hsa-miR-455-5p, hsa-miR-9-5p, hsa-miR-6746-5p, hsa-miR-567, hsa-miR-7106-3p, hsa-miR-183-5p, hsa-miR-6781-5p, hsa-miR-1285-3p, hsa-let-7f-2-3p, hsa-miR-16-5p, hsa-miR-369-3p, hsa-miR-449a, hsa-miR-208b-3p, hsa-miR-576-3p
